chromosome, centromeric region
Candida parapsilosis CDC317, Gene Ontology annotations

The region of a chromosome that includes the centromeric DNA and associated proteins. In monocentric chromosomes, this region corresponds to a single area of the chromosome, whereas in holocentric chromosomes, it is evenly distributed along the chromosome.

Identifier: GO:0000775
Synonyms: centromere complex; chromosome, centric region
Parent terms: is a chromosomal region
Child terms with annotated genes: condensed chromosome, centromeric region (18); pericentric heterochromatin (18); chromosome, centromeric core domain (7)
Aspect: cellular component
Evidence codes: IEA electronic annotation

Genes annotated directly: located in, IEA (9):
BUB1, CPAR2_206160, ESC4, IPL1, MTW1, NUF2, PPH21, RAD51, TPD3

Further genes annotated to more specific terms (38):
- SPC34 (Spc34p)
- CPAR2_201100 (uncharacterized protein)
- CPAR2_207660.1
- CPAR2_110120 (uncharacterized protein)
- MCD1 (kleisin alpha)
- MIF2 (Mif2p)
- HST2 (histone deacetylase)
- SMC2 (condensin subunit)
- GLC7 (type 1 serine/threonine-protein phosphatase catalytic subunit)
- CPAR2_600670 (uncharacterized protein)
- SIN3 (transcriptional regulator)
- TOP2 (DNA topoisomerase 2)
- CPAR2_500790 (anaphase promoting complex subunit)
- YCS4 (condensin subunit)
- CAS1 (ATP-dependent DNA helicase)
- APC1 (anaphase promoting complex subunit 1)
- HST3 (NAD-dependent histone deacetylase)
- CHL4 (Chl4p)
- CPAR2_109360 (DNA-directed RNA polymerase II subunit RPB2)
- CPAR2_807580 (uncharacterized protein)
- CPAR2_805690 (polynucleotide 5'-hydroxyl-kinase)
- SMC3 (cohesin subunit)
- CPAR2_206070 (uncharacterized protein)
- HDA1 (histone deacetylase)
- DUO1 (Duo1p)
- HTA2 (histone H2A)
- CPAR2_403780 (uncharacterized protein)
- ASK1 (Ask1p)
- BRN1 (condensin subunit)
- CDC14 (phosphoprotein phosphatase)
- HHT21 (Hht21p)
- CPAR2_803900 (uncharacterized protein)
- CDC5 (polo kinase)
- ESA1 (NuA4 histone acetyltransferase complex catalytic subunit)
- HHT2 (histone)
- PDS5 (Pds5p)
- SPT6 (chromatin-remodeling histone chaperone)
- SMC1 (cohesin subunit)
